Organism: Homo sapiens
Source: Enrichr library PFOCR Pathways 2023
Set type: genes read from a pathway figure of a published paper
Resource: https://pfocr.wikipathways.org/

Genes (9):
- APC (APC regulator of Wnt signaling pathway)
- CDC42 (cell division cycle 42)
- HIPK2 (homeodomain interacting protein kinase 2)
- LEF1 (lymphoid enhancer binding factor 1)
- LRP5 (LDL receptor related protein 5)
- LRP6 (LDL receptor related protein 6)
- ROR2 (ROR family WNT receptor 2)
- RYK (receptor like tyrosine kinase)
- TCF3 (transcription factor 3)

Set: PMC3579404 F1
Study: PMC3579404
